GO0004972 n methyl d aspartate selective glutamate receptor activity
Homo sapiens, miEAA, miRWalk GO mature

microRNAs (2):
hsa-miR-125b-5p, hsa-miR-335-5p
